negative regulation of meiotic nuclear division
Gallus gallus, Gene Ontology annotations

Any process that stops, prevents, or reduces the frequency, rate or extent of meiosis.

Identifier: GO:0045835
Synonyms: down regulation of meiosis; down-regulation of meiosis; downregulation of meiosis; negative regulation of meiosis
Parent terms: is a negative regulation of cell cycle process; is a regulation of meiotic nuclear division; is a negative regulation of meiotic cell cycle; is a negative regulation of nuclear division
Regulates: negatively regulates meiotic nuclear division
Child terms with annotated genes: meiotic recombination checkpoint signaling (3)
Aspect: biological process
Evidence codes: IBA biological aspect of ancestor; IEA electronic annotation

Genes annotated directly (2):
- FBXO43 (F-box protein 43): involved in, IEA; IBA
- FBXO5 (F-box protein 5): involved in, IEA; IBA

Further genes annotated to more specific terms (3):
- HORMAD2 (HORMA domain containing 2)
- HORMAD1 (HORMA domain containing 1)
- TRIP13 (thyroid hormone receptor interactor 13)
